# adult antennal lobe projection neuron DL2d adPN

Organism: Drosophila melanogaster
Source: Alliance of Genome Resources curated wild-type expression

Adult uniglomerular antennal lobe projection neuron from the ad neuroblast (ALad1) lineage with dendrites that mainly innervate antennal lobe glomerulus DL2d. This is the 22nd (and final) cell type to be generated post-embryonically by ALad1 (Yu et al., 2010). There are around 5-6 of these per hemisphere, they fasciculate with the medial antennal lobe tract and they are cholinergic (Yu et al., 2010; Bates et al., 2020).

Genes expressed here (1):
- acj6 (abnormal chemosensory jump 6): (adult stage, in situ reporter) PMID:20808769; (adult stage, in situ reporter) PMID:18653555

Identifier: FBbt:00100389
Synonyms: DL2d adPN; DL2d_adPN
Parent terms: is a adult olfactory projection neuron; is a antennal lobe projection neuron to mushroom body; is a adult antennal lobe projection neuron to lateral horn; is a adult cholinergic neuron; is a adult uniglomerular antennal lobe projection neuron adPN
